Organism: Mus musculus
Source: miEAA, miRTarBase mature

microRNAs (1):
mmu-miR-223-3p

microRNA set: Eva1a
